GO term: negative regulation of protein secretion
Species: Mus musculus
Database: Gene Ontology annotations
Description: Any process that stops, prevents, or reduces the frequency, rate or extent of the controlled release of a protein from a cell.
Identifier: GO:0050709
Synonyms: down regulation of protein secretion; down-regulation of protein secretion; downregulation of protein secretion
Parent terms: is a regulation of protein secretion; is a negative regulation of protein transport; is a negative regulation of secretion by cell
Regulates: negatively regulates protein secretion
Child terms with annotated genes: negative regulation of insulin secretion (65); negative regulation of Wnt protein secretion (1); negative regulation of adiponectin secretion (4); negative regulation of secretion of lysosomal enzymes (2); negative regulation of renin secretion into blood stream (2); negative regulation of pancreatic amylase secretion (1); negative regulation of prolactin secretion (1); negative regulation of matrix metallopeptidase secretion (3)
Aspect: biological process
Evidence codes: IBA biological aspect of ancestor; IDA direct assay; IEA electronic annotation; IMP mutant phenotype; ISO sequence orthology; ISS sequence or structural similarity

Genes annotated directly (12):
- Cyp51 (cytochrome P450, family 51): involved in, IMP (occurs in microglial cell; occurs in extracellular region; part of negative regulation of amyloid-beta clearance; has input UniProtKB:Q9JHR7; part of negative regulation of protein catabolic process) PMID:20876579
- Dph3 (diphthamine biosynthesis 3): involved in, ISS; IEA
- Frmd4a (FERM domain containing 4A): involved in, IMP (occurs in cerebral cortex neuron) PMID:27044754
- Hmgcr (3-hydroxy-3-methylglutaryl-Coenzyme A reductase): involved in, IMP (occurs in microglial cell; occurs in extracellular region; part of negative regulation of amyloid-beta clearance; has input UniProtKB:Q9JHR7; part of negative regulation of protein catabolic process) PMID:20876579; IEA
- Il12a (interleukin 12a): acts upstream of or within, ISO
- Il12b (interleukin 12b): acts upstream of or within, ISO
- Neo1 (neogenin): acts upstream of or within, IDA (negatively regulates protein secretion) PMID:20065295
- Rhbdf1 (rhomboid 5 homolog 1): involved in, ISS; IEA; ISO
- Rhbdf2 (rhomboid 5 homolog 2): involved in, IDA PMID:21439629
- Rsad2 (radical S-adenosyl methionine domain containing 2): involved in, ISS; IEA; ISO
- Sergef (secretion regulating guanine nucleotide exchange factor): involved in, IBA; IEA; ISO
- Syt4 (synaptotagmin IV): involved in, IMP (regulates transport of Bdnf; occurs in hippocampal neuron; causally upstream of negative regulation of synaptic vesicle exocytosis; occurs in postsynapse; occurs in axon) PMID:19448629

Genes annotated directly: involved in, IEA; ISO (5):
Adtrp, Apoe, Drd2, Drd4, Erp29

Genes annotated directly: involved in, ISO (5):
- Anxa1 (annexin A1)
- Drd3 (dopamine receptor D3)
- Ins1 (insulin I)
- Ins2 (insulin II)
- Srcin1 (SRC kinase signaling inhibitor 1)

Further genes annotated to more specific terms (76):
Vsnl1 Hdac1 Kcnj6 Ptpmt1 Oprm1 Chga Stxbp5l Pde1c Ptpn11 Midn Pde3b Pim3 Mtnr1b Rptor Rab11fip1 Pde4c Klf7 Psmd9 Nmu Abcc8 Sytl4 Mup1 Ucp2 Mup3 Srrm3
Nmur1 Uts2 Ptger3 Il1b Acvr1c Ppp3ca Ghsr Fam3d Gnaz Mtnr1a Rab11fip3 Map4k4 Sirt4 Nos1 Mup5 Pfkl Ifnb1 Kcnq1 Idh2 Mup2 Pde8b Foxo1 Kcnb1 Irs1 Rest
Tbc1d1 Idua Ndufaf2 Epha5 Nr1h3 Mup11 Cd200 Adra2a Ghrl Inhbb F2r Ccn3 Rab11fip5 Prkn Eny2 Fkbp1b Mup4 Crhr2 Kcnj11 Npff Anxa5 Srebf1 Madd Jagn1 Gnao1
Hadh
